G protein-coupled receptor signaling pathway
Arabidopsis thaliana, Gene Ontology annotations

The series of molecular signals initiated by a ligand binding to its receptor, in which the activated receptor promotes the exchange of GDP for GTP on the alpha-subunit of an associated heterotrimeric G-protein complex. The GTP-bound activated alpha-G-protein then dissociates from the beta- and gamma-subunits to further transmit the signal within the cell. The pathway begins with receptor-ligand interaction, and ends with regulation of a downstream cellular process. The pathway can start from the plasma membrane, Golgi or nuclear membrane.

Identifier: GO:0007186
Synonyms: G protein coupled receptor protein signaling pathway; G protein coupled receptor protein signalling pathway; G-protein coupled receptor protein signal transduction; G-protein coupled receptor protein signaling pathway; G-protein coupled receptor signalling pathway; G-protein-coupled receptor protein signalling pathway
Parent terms: is a signal transduction
Child terms with annotated genes: sphingosine-1-phosphate receptor signaling pathway (1); adenylate cyclase-modulating G protein-coupled receptor signaling pathway (6); phospholipase C-activating G protein-coupled receptor signaling pathway (7)
Aspect: biological process
Evidence codes: IBA biological aspect of ancestor; IDA direct assay; IEA electronic annotation; IMP mutant phenotype; IPI physical interaction; ISS sequence or structural similarity

Genes annotated directly (10):
- AGB1 (GTP binding protein beta 1): involved in, IBA; IEA
- Cand2 (Protein of unknown function, transmembrane-40): involved in, IDA PMID:18671868; IMP PMID:29702752; IBA
- Cand6 (Lung seven transmembrane receptor family protein): involved in, IDA PMID:18671868
- Cand7 (Lung seven transmembrane receptor family protein): involved in, IDA PMID:18671868
- Cand8 (Protein of unknown function, transmembrane-40): involved in, IDA PMID:18671868; IBA
- GCR1 (G-protein-coupled receptor 1): involved in, IMP PMID:12972659
- GP ALPHA 1 (G protein alpha subunit 1): involved in, IMP PMID:29702752; IEA
- PSB29 (photosystem II reaction center PSB29 protein): acts upstream of or within, IPI with GP ALPHA 1 PMID:16582010
- RGS1 (REGULATOR OF G-PROTEIN SIGNALING 1): acts upstream of or within, IDA PMID:14500984; IDA PMID:15313574
- VCR (varicose-like protein): involved in, ISS

Genes annotated directly: involved in, IEA (8):
AGG2, AGG3, GG1, GLR2.5, TOC159, XLG1, XLG2, XLG3

Further genes annotated to more specific terms (8):
- DGK3 (diacylglycerol kinase 3)
- DGK2 (diacylglycerol kinase 2)
- DGK4 (diacylglycerol kinase 4)
- DGK5 (diacylglycerol kinase 5)
- AT2G20050 (protein phosphatase 2C and cyclic nucleotide-binding/kinase domain-containing protein)
- DGK6 (diacylglycerol kinase 6)
- DGK1 (diacylglycerol kinase1)
- DGK7 (diacylglycerol kinase 7)
